nuclear migration along microtubule
Danio rerio, Gene Ontology annotations

The directed movement of the nucleus along microtubules within the cell, mediated by motor proteins.

Identifier: GO:0030473
Synonyms: microtubule cytoskeleton-dependent nuclear positioning; microtubule cytoskeleton-dependent nucleus positioning; microtubule-dependent nuclear positioning; microtubule-dependent nucleus positioning; microtubule-mediated nuclear migration; nuclear migration, microtubule-mediated
Parent terms: is a nuclear migration; is a organelle transport along microtubule
Aspect: biological process
Evidence codes: IBA biological aspect of ancestor

Genes annotated directly (2):
- tmem201 (transmembrane protein 201): involved in, IBA
- dctn2 (dynactin subunit 2): involved in, IBA
